Organism: Homo sapiens
Source: LncTarD

Positively regulated targets (3):
- CXCL9 (C-X-C motif chemokine ligand 9): Neurocognitive disorder, transcriptional regulation, inflammatory response(+); PMID 30382871
- CXCL11 (C-X-C motif chemokine ligand 11): Neurocognitive disorder, transcriptional regulation, inflammatory response(+); PMID 30382871
- MIR675 (microRNA 675): Neurocognitive disorder, transcriptional regulation, inflammatory response(+); PMID 30382871

Regulator (lncRNA or gene): AK006025
